Organism: Homo sapiens
Source: Enrichr library BioPlanet 2019
Set type: genes taking part in a curated pathway
Resource: https://tripod.nih.gov/bioplanet/

Genes (12):
- DNM1 (dynamin 1)
- GABRA5 (gamma-aminobutyric acid type A receptor subunit alpha5)
- GABRA1 (gamma-aminobutyric acid type A receptor subunit alpha1)
- GABRA4 (gamma-aminobutyric acid type A receptor subunit alpha4)
- GABRA3 (gamma-aminobutyric acid type A receptor subunit alpha3)
- GABRA6 (gamma-aminobutyric acid type A receptor subunit alpha6)
- UBQLN1 (ubiquilin 1)
- GABARAP (GABA type A receptor-associated protein)
- GABRA2 (gamma-aminobutyric acid type A receptor subunit alpha2)
- SRC (SRC proto-oncogene, non-receptor tyrosine kinase)
- GPHN (gephyrin)
- NSF (N-ethylmaleimide sensitive factor, vesicle fusing ATPase)

Gene set: Gamma-aminobutyric acid receptor life cycle
